Gene list: Signal attenuation
Species: Homo sapiens
Database: Harmonizome dataset Reactome Pathways
Link: http://www.reactome.org/PathwayBrowser/#/R-HSA-74749
Set type: pathway
Association: protein-pathway associations from curated pathways
Measurement: association by literature curation

Genes (14):
CRK, DOK1, GRB10, GRB2, INS, INSR, IRS1, IRS2, MAPK1, MAPK3, SHC1, SHC2, SHC3, SOS1
